Organism: Bacillus subtilis 168
Source: iModulonDB, dataset nicolas
Method: independent component analysis of an RNA expression compendium
Expression variance explained: 0.53%

Member genes:
- glpQ (BSU_02130): glycerolphosphate diester phosphodiesterase [Energy production and conversion]
- glpT (BSU_02140): glycerol-3-phosphate permease [Carbohydrate transport and metabolism]
- S82 (new_235329_235401_c): 5'UTR of glpT
- S83 (new_235403_235489_c): 5'UTR of glpT
- S321 (new_1002410_1002500): 5'UTR of glpF
- glpF (BSU_09280): glycerol facilitator [Carbohydrate transport and metabolism]
- glpK (BSU_09290): glycerol kinase [Energy production and conversion]
- S322 (new_1004835_1004923): 3'UTR of glpK
- glpD (BSU_09300): glycerol-3-phosphate dehydrogenase (menaquinone 7) [Energy production and conversion]
- S323 (new_1006655_1006728): intergenic region

iModulon: GlpP – Glycerol iModulon
Regulator: GlpP
Function: Glycerol uptake and utilization
Category: Carbon
Overlap with the known regulon: precision 100%, recall 100%
